Organism: Caenorhabditis elegans
Source: WormBase phenotype annotations

Genes whose perturbation gives this phenotype (1):
- osm-3 (Osmotic avoidance abnormal protein 3): (allele) WBPaper00024501

Phenotype: no transport distal segment cilia
The bidirectional transport of molecules along the distal segment of axonemal microtubules of the cilia is absent.
Identifier: WBPhenotype:0001246
Parent terms: is a intraflagellar transport distance short
